# Permanent Neonatal Diabetes Mellitus 1

Organism: Homo sapiens
Source: Rat Genome Database disease ontology annotations
Evidence codes: IAGP association of genotype and phenotype

Genes annotated directly (3):
- ABCC8 (ATP binding cassette subfamily C member 8): IAGP from ClinVar PMID:10204114; IAGP from ClinVar PMID:10338089; IAGP from ClinVar PMID:10426386; 8 more
- KCNJ11 (potassium inwardly rectifying channel subfamily J member 11): IAGP from ClinVar PMID:10559219; IAGP from ClinVar PMID:15562009; IAGP from ClinVar PMID:15580558; 3 more
- GCK (glucokinase): IAGP from OMIM; IAGP from ClinVar PMID:10426385; IAGP from ClinVar PMID:10447526; 15 more

Identifier: DOID:9002261
Synonyms: PNDM1
Parent terms: is a permanent neonatal diabetes mellitus
